Gene set: gonad development (GO:0008406)
Species: Caenorhabditis elegans
Database: WormEnrichr library Coexpression Predicted GO Biological Process 2018
Set type: genes predicted for the term from their co-expression with genes already linked to it

Genes (126):
afd-1, alg-2, ama-1, ani-1, apc-17, apr-1, asd-1, atm-1, bmk-1, cam-1, capg-1, cbp-1, ccar-1, ccr-4, cdc-25.2, cdh-4, cdl-1, cdt-1, cec-4, ced-4, ced-9, chd-3, cht-1, cnt-2, coh-1,
cpsf-1, cya-1, cyk-4, dpy-22, dpy-26, dpy-27, dpy-28, dsh-2, ebax-1, efl-1, egl-27, emb-5, evl-14, eya-1, F33H2.3, gei-4, gex-2, hcp-6, hel-1, him-1, hlh-2, hmp-1, hrpa-1, icp-1, isw-1,
jmjd-2, kle-2, let-418, let-526, let-711, lex-1, lin-13, lsy-12, mab-20, mcd-1, mcm-7, mep-1, mes-4, nono-1, npp-10, npp-21, npp-3, npp-8, nrde-3, panl-3, pbrm-1, phf-10, pig-1, pkn-1, pola-1,
pole-1, pqe-1, prp-8, rbr-2, rgr-1, rha-1, rme-6, sax-3, scc-1, scc-3, sdc-1, sdc-3, set-1, set-16, set-2, sex-1, sftb-1, smc-4, snrp-200, sop-2, spat-3, spdl-1, spr-5, spt-5, src-1,
ssl-1, sur-2, swan-1, swsn-1, swsn-2.2, sys-1, T07F8.4, taf-1, tam-1, tba-1, teg-4, ten-1, tim-1, tlk-1, top-2, trr-1, ubr-5, ulp-2, unc-37, unc-40, unc-71, unc-84, vab-1, wnk-1, xpo-1,
zen-4
